Phenotype: abnormal paired-pulse facilitation
Species: Mus musculus
Database: Mouse Genome Informatics, Mammalian Phenotype annotations of single-gene genotypes
Description: defects in the enhanced response of central synapses when activated twice in rapid succession; indicative of defects in short-term plasticity due to lack of increase of neurotransmitter release at the second stimulus
Identifier: MP:0002918
Synonyms: abnormal paired pulse facilitation; abnormal PPF
Parent terms: is a abnormal synaptic transmission
Child terms with annotated genes: enhanced paired-pulse facilitation (35); decreased paired-pulse facilitation (25)

Genes whose perturbation gives this phenotype (6):
- Cadps2 (Ca2+-dependent activator protein for secretion 2): Cadps2<tm1Tfr>/Cadps2<tm1Tfr> PMID:17344385
- Cnr1 (cannabinoid receptor 1): Cnr1<tm1.1Ltz>/Cnr1<tm1.1Ltz> PMID:12152079
- Kcna1 (potassium voltage-gated channel, shaker-related subfamily, member 1): Kcna1<tm1Tem>/Kcna1<tm1Tem> PMID:9581771
- Otof (otoferlin): Otof<deaf5Jcs>/Otof<deaf5Jcs> PMID:25253474
- Pianp (PILR alpha associated neural protein): Pianp<em1Bet>/Pianp<em1Bet> PMID:31511635
- Rims1 (regulating synaptic membrane exocytosis 1): Rims1<tm1Sud>/Rims1<tm1Sud> PMID:11797009

Further genes annotated to more specific terms (56):
Add2, Ank2, Atxn1, Bace1, Btbd9, C3, Cacna1a, Camk2a, Chrd, Chrm1, Cspg5, Cyfip1, Dlg4, Ehmt1, Fbxl20, Fgf22, Foxp2, Gdi1, Grik2, Grik3, Grm4, Htr1a, Ip6k1, Lrrtm3, Lynx1,
Mapk9, Mapt, Nexmif, Pdzd8, Pfn2, Ptn, Ptprd, Rab3gap1, Rbfox3, Rimbp2, Rnf112, Rock2, Sct, Shisa9, Slc8a2, Snap25, Snap91, Snph, Spred1, Ston2, Stx1a, Stxbp5, Stxbp5l, Syn1, Syt2,
Tnik, Uchl1, Unc13c, Usp14, Vamp2, Vdac3
